Serratia odorifera: curated Gene Ontology annotations
Source: UniProt-GOA
Evidence codes: ISS sequence or structural similarity

NAD binding (molecular function, GO:0051287)
- gap (Glyceraldehyde-3-phosphate dehydrogenase): enables, ISS

glyceraldehyde-3-phosphate dehydrogenase (NAD+) (phosphorylating) activity (molecular function, GO:0004365)
- gap: enables, ISS

cell outer membrane (cellular component, GO:0009279)
- ompA (Outer membrane protein A): located in, ISS
